# laminin receptor activity

Organism: Macaca mulatta
Source: Gene Ontology annotations
Aspect: molecular function
Evidence codes: IBA biological aspect of ancestor; IEA electronic annotation

Combining with a laminin, a glycoprotein that constitutes the majority of proteins in the basement membrane, to initiate a change in cell activity.

Genes annotated directly (3):
- BCAM (basal cell adhesion molecule): enables, IBA; IEA
- DAG1 (dystroglycan 1): enables, IBA; IEA
- RPSA (ribosomal protein SA): enables, IEA

Identifier: GO:0005055
Parent terms: is a cell adhesion mediator activity
